# AADN04015473.1

Organism: Gallus gallus
Source: miEAA, miRBase Chromosomes mature

microRNAs (2):
- gga-miR-7445-3p
- gga-miR-7445-5p
